Organism: Synechococcus elongatus PCC 7942
Source: iModulonDB, dataset elprecise300
Method: independent component analysis of an RNA expression compendium
Expression variance explained: 0.33%

Member genes:
- Synpcc7942_0188
- Synpcc7942_1011
- Synpcc7942_1012
- Synpcc7942_1254
- Synpcc7942_1255
- Synpcc7942_1392
- Synpcc7942_1398
- Synpcc7942_1399
- Synpcc7942_1400
- Synpcc7942_1939
- Synpcc7942_1957
- Synpcc7942_2356
- Synpcc7942_2441
- Synpcc7942_2442
- Synpcc7942_2443
- Synpcc7942_2444
- Synpcc7942_2445

iModulon: phosphate iModulon
Category: uncharacterized
